15452378-Table3
Homo sapiens, Harmonizome dataset GeneSigDB Published Gene Signatures

Study: PMID:15452378
Link: http://genesigdb.org/genesigdb/signaturedetail.jsp?signatureId=15452378-Table3
Set type: PubMedID
Association: gene-PubMedID associations by PubMedID of publication reporting gene signature
Measurement: association by data aggregation

Genes (24):
- ADAM9 (ADAM metallopeptidase domain 9)
- BIRC3 (baculoviral IAP repeat containing 3)
- BRCA2 (BRCA2 DNA repair associated)
- CEACAM1 (CEA cell adhesion molecule 1)
- CXCL8 (C-X-C motif chemokine ligand 8)
- DMD (dystrophin)
- EGFR (epidermal growth factor receptor)
- GRB10 (growth factor receptor bound protein 10)
- HNRNPH1 (heterogeneous nuclear ribonucleoprotein H1)
- ITGAV (integrin subunit alpha V)
- LAMB1 (laminin subunit beta 1)
- LAMC1 (laminin subunit gamma 1)
- LIG3 (DNA ligase 3)
- MAN1A2 (mannosidase alpha class 1A member 2)
- MAPK6 (mitogen-activated protein kinase 6)
- MDM2 (MDM2 proto-oncogene)
- PELO (pelota mRNA surveillance and ribosome rescue factor)
- PTK2 (protein tyrosine kinase 2)
- ROCK1 (Rho associated coiled-coil containing protein kinase 1)
- SNRNP48 (small nuclear ribonucleoprotein U11/U12 subunit 48)
- TGFB2 (transforming growth factor beta 2)
- TOP1 (DNA topoisomerase I)
- TP53BP2 (tumor protein p53 binding protein 2)
- TPR (translocated promoter region, nuclear basket protein)
